choroid disease
Xenopus tropicalis, Alliance of Genome Resources disease annotations

An uveal disease that is located in the choroid.

Identifier: DOID:1417
Synonyms: choroidal disease; choroid diseases
Parent terms: is a uveal disease
Child terms with annotated genes: autosomal dominant vitreoretinochoroidopathy (1); choroiditis (13); gyrate atrophy (1); Microcephaly and Chorioretinopathy (3); choroidal sclerosis (2); Choroideremia (1)
Evidence codes: IEA electronic annotation

Associated genes (43):
- adipoq (adiponectin, C1Q and collagen domain containing): marker via orthology, IEA based on Adipoq (Rno)
- aoc2 (amine oxidase, copper containing 2): implicated via orthology, IEA based on Aoc3 (Rno)
- aoc3 (amine oxidase, copper containing 3): implicated via orthology, IEA based on Aoc3 (Rno)
- apcs.2 (amyloid P component, serum, gene 2): marker via orthology, IEA based on CRP (Hsa)
- apcs.3 (amyloid P component, serum gene 1): marker via orthology, IEA based on CRP (Hsa)
- c2 (complement C2): implicated via orthology, IEA based on C2 (Hsa)
- ccr2 (chemokine (C-C motif) receptor 2): marker via orthology, IEA based on CCR3 (Hsa)
- cfb (complement factor B): implicated via orthology, IEA based on CFB (Hsa)
- cfh (complement factor H): implicated via orthology, IEA based on CFH (Hsa)
- crp.1 (C-reactive protein, pentraxin-related, gene 1): marker via orthology, IEA based on CRP (Hsa)
- crp.2 (C-reactive protein, pentraxin-related, gene 2): marker via orthology, IEA based on CRP (Hsa)
- dll4 (delta-like 4): marker via orthology, IEA based on Dll4 (Rno)
- eln1 (tropoelastin 1): implicated via orthology, IEA based on ELN (Hsa)
- fgf2 (fibroblast growth factor 2): marker via orthology, IEA based on Fgf2 (Rno)
- flt1 (fms-related tyrosine kinase 1): implicated via orthology, IEA based on Flt1 (Rno)
- gli1 (GLI family zinc finger 1): marker via orthology, IEA based on Gli1 (Rno)
- hgf (hepatocyte growth factor): marker via orthology, IEA based on Hgf (Rno)
- hif1a (hypoxia inducible factor 1 subunit alpha): marker via orthology, IEA based on Hif1a (Rno)
- htra1 (htra serine peptidase 1): implicated via orthology, IEA based on HTRA1 (Hsa)
- htra4 (htra serine peptidase 4): implicated via orthology, IEA based on HTRA1 (Hsa)
- il10 (interleukin 10): implicated via orthology, IEA based on IL10 (Hsa)
- itgav (integrin subunit alpha V): implicated via orthology, IEA based on Itgav (Rno)
- kdr (kinase insert domain receptor): implicated via orthology, IEA based on KDR (Hsa), Kdr (Rno)
- kdrl (kinase insert domain receptor like): implicated via orthology, IEA based on FLT1 (Hsa), Flt1 (Rno)
- lep (leptin): marker via orthology, IEA based on Lep (Rno)
- LOC100494743 (intercellular adhesion molecule 5): marker via orthology, IEA based on Icam1 (Rno)
- LOC100494903 (intercellular adhesion molecule 5): marker via orthology, IEA based on Icam1 (Rno)
- LOC100497496 (coagulation factor XIII B chain): implicated via orthology, IEA based on CFH (Hsa)
- LOC108644500 (intercellular adhesion molecule 3): marker via orthology, IEA based on Icam1 (Rno)
- mhc1-uaa (major histocompatibility complex, class I, UA alpha chain): implicated via orthology, IEA based on HLA-B (Hsa)
- mhc1-uca (major histocompatibility complex, class 1, UC alpha chain): implicated via orthology, IEA based on HLA-B (Hsa)
- mmp13l (matrix metallopeptidase 13 (collagenase 3) like): marker via orthology, IEA based on MMP13 (Hsa)
- mmp2 (matrix metallopeptidase 2): implicated via orthology, IEA based on Mmp2 (Rno) | marker via orthology, IEA based on MMP2 (Hsa)
- mmp9.2 (matrix metallopeptidase 9 gene 2): implicated via orthology, IEA based on Mmp9 (Rno) | marker via orthology, IEA based on MMP9 (Hsa)
- ptch1 (patched 1): marker via orthology, IEA based on Ptch1 (Rno)
- sco2 (synthesis of cytochrome C oxidase 2): marker via orthology, IEA based on Tymp (Rno)
- serpine1 (serpin peptidase inhibitor, clade E (nexin, plasminogen activator inhibitor type 1), member 1): implicated via orthology, IEA based on SERPINE1 (Hsa), Serpine1 (Rno)
- serpinf1 (serpin peptidase inhibitor, clade F (alpha-2 antiplasmin, pigment epithelium derived factor), member 1): marker via orthology, IEA based on SERPINF1 (Hsa), Serpinf1 (Rno) | implicated via orthology, IEA based on SERPINF1 (Hsa)
- smo (smoothened, frizzled class receptor): implicated via orthology, IEA based on Smo (Rno)
- svep1l (sushi, von Willebrand factor type A, EGF and pentraxin domain containing 1 like): implicated via orthology, IEA based on CFH (Hsa)
- tymp (thymidine phosphorylase): marker via orthology, IEA based on Tymp (Rno)
- vegfa (vascular endothelial growth factor A): implicated via orthology, IEA based on VEGFA (Hsa) | marker via orthology, IEA based on Vegfa (Rno)
- vegfb (vascular endothelial growth factor B): implicated via orthology, IEA based on VEGFA (Hsa) | marker via orthology, IEA based on Vegfa (Rno)

Further genes annotated to more specific terms (14):
best1, chm, col2a1, cxcl2, cxcl8a, cxcl8a.2, cxcl8b.2, gucy2d, il6, oat, plk4, prph2l, tubgcp4, tubgcp6
